# monoatomic ion transport

Organism: Homo sapiens
Source: Harmonizome dataset GO Biological Process Annotations 2023
Set type: biological process
Association: gene-biological process associations from curated gene annotations
Measurement: association by literature curation

The directed movement of charged atoms or small charged molecules into, out of or within a cell, or between cells, by means of some agent such as a transporter or pore. (Gene Ontology, GO_0006811)

Genes (108):
SLC24A2 GRIN1 SLC36A1 AQP11 SLC8A2 SLC26A11 PIEZO2 SLC17A1 SLC17A8 ANO6 PLP2 CHRNB2 SLC24A4 SLC12A3 GLRB GABRB1 VDAC1 CNGA3 LRRC8A SLC4A2 SLC26A4 SLC17A7 CNGB1 SLC39A1 MCOLN1
PKD1L3 SLC20A2 SLC15A2 SLC20A1 SLC17A6 CHRNA7 ATP1A4 SLC9A5 SLC9A3 SLC12A2 SLC15A1 SLC25A10 SLC15A4 ATP11B ANO10 CHRNB1 SLC15A3 SLC12A6 SLC9A7 SLC9A8 SLC12A7 SLC24A3 SLC5A12 VDAC2 SLC34A1
SLC5A5 CHRNA2 CALHM1 PIEZO1 SLC1A2 SLC9A1 CNGB3 HCN4 NHERF4 SLC8A1 SLC1A7 SLC26A7 PKD2L1 CHRNA3 SLC8B1 PANX2 ANO1 SLC17A5 SLC1A6 SLC5A8 SLC17A4 PANX3 SLC1A3 TRPC6 SLC9A4
ATP10D WNK1 SLC26A6 CTNS TRPA1 SLC12A4 TRPM3 SLC9A2 SLC26A9 TSPO TMEM63C SLC4A1 SLC1A1 CHRNA4 SLC12A1 LASP1 CHRNB4 SLC25A26 PANX1 SLC9A9 SLC36A2 SLC9A6 SLC24A5 SLC32A1 SLC12A5
SLC25A18 SLC17A3 P2RX1 SLC24A1 SLC26A3 SLC25A22 GLRA1 SLC8A3

Link: http://amigo.geneontology.org/amigo/term/GO_0006811
